Organism: Canis lupus familiaris
Source: Gene Ontology annotations
Aspect: molecular function
Evidence codes: IBA biological aspect of ancestor; IEA electronic annotation

Genes annotated directly (2):
- BLMH (bleomycin hydrolase): enables, IBA; IEA
- CSTL1 (cystatin like 1): enables, IBA; IEA

Genes annotated directly: enables, IEA (56):
A0A8I3N564 A0A8I3S3H5 ATG4A ATG4B ATG4C ATG4D CAPN1 CAPN10 CAPN11 CAPN12 CAPN13 CAPN14 CAPN15 CAPN2 CAPN3 CAPN5 CAPN7 CAPN8 CAPN9 CASP10 CASP12 CASP14 CASP16 CASP2 CASP3
CASP4 CASP6 CASP7 CASP8 CASP9 CFLAR CTSB CTSC CTSF CTSH CTSK CTSL3 CTSO CTSS CTSV CTSW CTSZ LOC119878448 LOC485601 OTUD7B SENP1 SENP2 SENP3 SENP5 SENP7
SENP8 TINAG TINAGL1 USP21 USP31 USP43

Further genes annotated to more specific terms (106):
A0A8I3MBE8, A0A8I3MU41, A0A8I3NBQ5, A0A8I3NC61, A0A8I3S643, ACTMAP, ADGB, ATXN3, BAP1, CYLD, DESI2, EIF3F, ESPL1, FUNDC2, GGH, JOSD1, JOSD2, LGMN, LOC119868753, LOC119868881, LOC119869165, LOC119869187, LOC119874734, LOC119877067, LOC119878356,
LOC119878383, LOC119878700, LOC119878915, LOC610150, MALT1, MINDY1, MINDY2, MINDY3, MINDY4, MINDY4B, OTUB1, OTUB2, OTUD1, OTUD3, OTUD4, OTUD5, OTUD6A, OTUD6B, OTUD7A, OTULIN, PGPEP1, PGPEP1L, PIGK, SCRN1, SCRN2,
SCRN3, SENP6, SFRP1, TANK, TNFAIP3, TRHDE, UCHL1, UCHL3, UCHL5, UFSP2, USP1, USP10, USP11, USP12, USP13, USP14, USP15, USP16, USP18, USP19, USP2, USP20, USP22, USP24, USP25,
USP26, USP28, USP3, USP30, USP32, USP33, USP34, USP35, USP36, USP37, USP38, USP39, USP4, USP40, USP42, USP44, USP46, USP47, USP48, USP49, USP5, USP50, USP53, USP54, USP7,
USP8, USPL1, VCPIP1, YOD1, ZRANB1, ZUP1

GO term: cysteine-type peptidase activity
Catalysis of the hydrolysis of peptide bonds in a polypeptide chain by a mechanism in which the sulfhydryl group of a cysteine residue at the active center acts as a nucleophile.
Identifier: GO:0008234
Parent terms: is a peptidase activity
Child terms with annotated genes: cysteine-type endopeptidase activity (69); cysteine-type deubiquitinase activity (94); pyroglutamyl-peptidase activity (3); deSUMOylase activity (5); ISG15-specific peptidase activity (1); gamma-glutamyl-peptidase activity (1); cysteine-type exopeptidase activity (8); deUFMylase activity (1)
